Relations of Homo sapiens BDNF-AS in curated interaction databases, through Pathway Commons

BDNF-AS interacts with HNRNPH1 (BioGRID) [PMID 26760575]; WDR5 (BioGRID) [PMID 35280682].